Organism: Bos taurus
Source: Gene Ontology annotations
Aspect: molecular function
Evidence codes: IBA biological aspect of ancestor; IEA electronic annotation; ISS sequence or structural similarity

Genes annotated directly (5):
- ANKRA2 (ankyrin repeat family A member 2): enables, ISS; IEA
- CACYBP (calcyclin binding protein): enables, IEA; IBA
- CUL4A (cullin 4A): enables, IEA; IBA
- DAZAP2 (DAZ associated protein 2): enables, ISS; IEA
- GABARAPL2 (GABA type A receptor associated protein like 2): enables, IEA; IBA

Genes annotated directly: enables, IEA (132):
A0AAF6Z7L1, ACTG1, ACVR1B, AMBRA1, ARRB2, ARRDC1, ATXN3, AXIN1, BAG1, BAG5, BAG6, BLZF1, BRCA1, CACUL1, CAMLG, CASC3, CBS, CCDC50, CCT2, CD40, CDKN1A, CHEK2, CKB, CRK, CUL1,
CUL2, CUL3, CUL4B, CUL5, CUL9, CXCR4, DAXX, DERL1, DIO2, DNM1L, EGFR, EGR2, ERLIN1, ERLIN2, FAF1, FANCL, FBXW7, FZD5, FZD6, G5E5H5, GLMN, GSK3B, HAPSTR1, HDAC6, HIF1A,
HLTF, HM13, HSPA1L, HSPA5, HSPA9, IKBKE, JKAMP, JUN, KCNH2, KCNQ1, KDM4A, LAPTM5, LIMK1, LOC112446327, LOC786363, LRPPRC, MC1R, MC4R, MDM2, MUL1, NAE1, NEK6, NFE2L2, NGFR, NKD2,
NLK, PACRG, PDLIM2, PER1, PIAS1, PIAS4, PML, PRKAR1A, PRKAR2A, PRKAR2B, PRR5L, PSMD1, RAD18, RB1, RELA, RIPK1, RNF186, RNF31, RNF34, RNF40, RPL23, RTN4, SCAMP3, SCN5A, SHPRH,
SLC67A1, SLF1, SLF2, SMAD1, SMAD2, SMAD3, SMAD5, SMAD7, SMG5, STING1, TCP1, TRAF2, TRAF5, TRIB2, TRIB3, TRIM28, TUBA1B, TUBB, UBE2A, UBE2J1, UBE2W, UBOX5, UBXN1, UBXN7, UQCRC1,
USP13, USP25, VCP, WFS1, WRAP53, XRCC5, YWHAZ

Genes annotated directly: enables, ISS (5):
- CLU (clusterin)
- RNF20 (ring finger protein 20)
- SUMO1
- SUMO2
- UBE2K

Genes annotated directly: enables, IBA (6):
- DET1
- FATE1 (fetal and adult testis expressed 1)
- FHIT (fragile histidine triad diadenosine triphosphatase)
- GABARAPL1 (GABA type A receptor associated protein like 1)
- MAP1LC3B (microtubule associated protein 1 light chain 3 beta)
- RHOBTB3 (Rho related BTB domain containing 3)

Genes annotated directly: enables, IBA; IEA (4):
- MAP1LC3A (microtubule associated protein 1 light chain 3 alpha)
- SPOP (speckle type BTB/POZ protein)
- AXIN2 (axin 2)
- GABARAP (GABA type A receptor-associated protein)

GO term: ubiquitin protein ligase binding
Binding to a ubiquitin protein ligase enzyme, any of the E3 proteins.
Identifier: GO:0031625
Synonyms: ubiquitin ligase binding
Parent terms: is a ubiquitin-like protein ligase binding
